# Keipert syndrome

Organism: Danio rerio
Source: Alliance of Genome Resources disease annotations
Evidence codes: IEA electronic annotation

A syndrome characterized by craniofacial and digital abnormalities, mild to severe congenital sensorineural hearing loss, and variable learning difficulties that has material basis in hemizygous mutation in the GPC4 gene on chromosome Xq26.2.

Associated genes (1):
- gpc4 (glypican 4): implicated via orthology, IEA based on GPC4 (Hsa)

Identifier: DOID:0111842
Synonyms: GPC4-RELATED CONDITION; KPTS; nasodigitoacoustic syndrome
Parent terms: is a X-linked recessive disease; is a syndrome; is a Lower Extremity Deformities, Congenital; is a Deafness
